Cell type: Stem cells, Pancreas
Species: Homo sapiens
Database: singleCellBase
Papers: Single-cell transcriptome analysis of tumor and stromal compartments of pancreatic ductal adenocarcinoma primary tumors and metastatic lesions
Tissue: Pancreas

Markers, PMID 32988401 (1):
PROM1
